zinc ion import into Golgi lumen
Xenopus laevis, Gene Ontology annotations

The directed import of zinc(2+) from the cytosol across the Golgi membrane into the Golgi lumen.

Identifier: GO:1904257
Synonyms: cytosol to Golgi apparatus zinc transport; zinc II ion import across Golgi membrane; zinc ion import across Golgi membrane; zinc ion import into Golgi apparatus; zinc(2+) import across Golgi membrane
Parent terms: is a zinc ion import into organelle; is a cytosol to Golgi apparatus transport
Aspect: biological process
Evidence codes: ISS sequence or structural similarity

Genes annotated directly: acts upstream of or within, ISS (4):
- slc30a7.L (solute carrier family 30 (zinc transporter), member 7 L homeolog)
- slc30a6.S (solute carrier family 30 (zinc transporter), member 6 S homeolog)
- slc30a7.S (solute carrier family 30 (zinc transporter), member 7 S homeolog)
- slc30a6.L (solute carrier family 30 (zinc transporter), member 6 L homeolog)
